developmental and epileptic encephalopathy 97
Homo sapiens, Rat Genome Database disease ontology annotations

A developmental and epileptic encephalopathy characterized by onset of seizures in the first months of life that has material basis in heterozygous mutation in the CELF2 gene on chromosome 10p14.

Identifier: DOID:0070383
Synonyms: DEE97; early infantile epileptic encephalopathy 97
Parent terms: is a autosomal dominant disease; is a developmental and epileptic encephalopathy
Evidence codes: IAGP association of genotype and phenotype

Genes annotated directly (1):
- CELF2 (CUGBP Elav-like family member 2): IAGP from ClinVar; IAGP from OMIM; IAGP from ClinVar PMID:25741868
